# CACNA1F IDG ionchannel ARCHS4 coexpression

Organism: Homo sapiens
Source: Enrichr library ARCHS4 IDG Coexp
Set type: genes whose expression correlates most with the named gene across public RNA-seq samples
Resource: http://amp.pharm.mssm.edu/archs4

Genes (299):
AANAT, ABCA4, ABCA9, ABCG4, ABHD17AP4, AC002984.2, AC008072.1, AC016629.7, AC129492.1, ACKR2, ACOT11, ADAMTSL3, ADGRF5P1, AGAP10P, AIPL1, AKR1B15, AL023806.1, ANKRD30B, ANKRD33, ANKRD36BP2, ANO2, ARR3, ASB3, ATP1A4, ATP5MGL,
ATXN3, BMP3, BTBD19, BTF3P9, C2orf81, C2orf92, CABP4, CABP5, CATSPER2, CATSPERB, CC2D2B, CCDC122, CCDC125, CCDC169, CCDC90B, CDHR1, CFAP69, CFAP74, CFAP92, CFAP97D1, CHRM5, CNGA1, CNGB1, COL28A1, CPLX3,
CPLX4, CRX, CSPP1, CSTPP1, CT47A12, CTAGE6, CTB-134H23.2, CTC-281F24.3, CTD-2073O6.1, CTD-2290P7.1, CTD-2554C21.2, CTD-2561J22.3, CTD-3145H4.1, CTF1, CYB5R5, DCDC1, DNAH2, DOCK8-AS1, DRD4, DUX4, DUX4L26, DUX4L7, DYNAP, EFCAB3, EFCAB6,
ELOA3DP, EPB41L4A, ESRRB, FAM228B, FAM47E, FAM90A12, FAM90A23, FAM90A24, FAM90A4P, FBXL2, FBXO24, FER1L5, FLACC1, FLJ42102, FOXL2NB, FRMPD1, GABRR1, GADL1, GGN, GLB1L2, GLB1L3, GLIPR1L2, GNAT1, GNB3, GNGT1,
GNRHR2, GOLGA2P11, GOLGA6B, GOLGA6L10, GOLGA6L3P, GOLGA6L4, GOLGA8DP, GOLGA8EP, GOLGA8K, GOLGA8R, GPR179, GRK1, GRM6, GSG1, GTF2IP12, GTF2IP7, GUCA1A, GUCA1B, GUCA1C, GUCY2D, GYG2P1, H3-5, HCAR1, HCN1, HLA-L,
HLA-V, HTN1, HTN3, HYAL4, IMPG1, IMPG2, INO80C, IZUMO1, KCNB1, KCNJ6, KCNV2, KCTD19, KIR3DX1, LINC02898, LRIT2, MAK, MC2R, MCF2L2, MEI1, MORF4L1P1, MPP4, MROH7, MTCO1P1, MTND5P19, MTRFR,
MYCBPAP, MYLK3, MYO15A, NPAP1, NPIPB11, NPIPB4, NPIPB8, NPM1P34, NR2E3, NRL, ODF2L, OLA1P3, OR11A1, OTOA, P2RX5-TAX1BP3, PCARE, PCBP3, PCDHB1, PDC, PDE6A, PDE6B, PDE6G, PDE6H, PGM5P2, PKD1L2,
PLAAT4, PLCZ1, PODNL1, POM121L6P, POTEC, POU2AF1, PPIAL4G, PPP5D1P, PRCD, PRPH2, PSMD10P2, RAX2, RBP3, RDH12, RDH8, REXO1L1P, REXO1L6P, REXO1L8P, RGPD3, RHO, RIMS2, ROM1, RP1, RP1-76C18.1, RP11-1023L17.2,
RP11-10F11.4, RP11-12M9.3, RP11-153M7.3, RP11-251G23.2, RP11-286N22.8, RP11-307A17.2, RP11-336N8.3, RP11-383G10.3, RP11-409K15.1, RP11-452D2.2, RP11-455G16.1, RP11-483E23.2, RP11-515E23.1, RP11-526A4.1, RP11-536C10.3, RP11-546B8.1, RP11-564A8.4, RP11-566K19.8, RP11-749H20.3, RP11-793I11.1, RP11-823P9.3, RP11-974F13.5, RP1L1, RP4-701O16.5, RP5-961K14.1,
RPL10AP2, RPL13AP6, RPL18AP15, RPL7AP30, RPS15P5, RPS26P11, RPS3AP47, RS1, RTBDN, SAG, SAMD7, SCLY, SEPTIN7P2, SGIP1, SH3GL1P3, SHC4, SHISA9, SLC14A2, SLC1A7, SLC24A1, SLC67A1, SLC9A4, SLFN12L, SPATA31A1, SPATA31A5,
SPATA31A6, SPATA31A7, SPATA6L, SPDYE10, SPDYE6, STK33, STRC, SUB1P3, TATDN1P1, TBC1D3B, TBC1D3I, TCAF2, TCTN1, TEX35, TIMM17BP1, TLCD3B, TMEM105, TMEM182, TMEM191C, TMEM212, TMEM213, TMEM239, TMEM78, TPH2, TRAV14DV4,
TRBV6-2, TULP1, UNC119, USH2A, USP17L11, USP17L2, USP17L20, USP17L22, USP17L6P, USP17L7, VSX2, WDPCP, WHAMMP3, WTIP, XKR9, ZBP1, ZC3H11D, ZNF19, ZNF333, ZNF385A, ZNF385C, ZNF670-ZNF695, ZNF716, ZSCAN30
